Organism: Mus musculus
Source: Rat Genome Database disease ontology annotations
Evidence codes: IAGP association of genotype and phenotype

Genes annotated directly (1):
- Gnai2 (G protein subunit alpha i2): IAGP from MouseDO

Disease: inflammatory bowel disease 12
An inflammatory bowel disease that has material basis in variation in the chromosome region 3p21.3.
Identifier: DOID:0110887
Synonyms: IBD12
Parent terms: is a monogenic disease; is a inflammatory bowel disease
